# phosphatase binding

Organism: Danio rerio
Source: Gene Ontology annotations
Aspect: molecular function
Evidence codes: IBA biological aspect of ancestor; IEA electronic annotation; ISS sequence or structural similarity

Binding to a phosphatase.

Genes annotated directly (5):
- ppp1r35 (protein phosphatase 1, regulatory subunit 35): enables, IEA
- tprn (taperin): enables, IEA
- dlg1b (discs large MAGUK scaffold protein 1b): enables, ISS
- dlg1a (discs large MAGUK scaffold protein 1a): enables, ISS
- ppp1r18 (protein phosphatase 1, regulatory subunit 18): enables, IEA

Genes annotated directly: enables, IBA (5):
- ppp1r27a (protein phosphatase 1, regulatory subunit 27a)
- ppp3r1a (protein phosphatase 3, regulatory subunit B, alpha a)
- saxo4 (stabilizer of axonemal microtubules 4)
- sfi1 (SFI1 centrin binding protein)
- trpc4apb (transient receptor potential cation channel, subfamily C, member 4 associated protein b)

Further genes annotated to more specific terms (23):
mtmr3, ros1, ppp1r3ca, ensaa, ppp1r11, jupa, jupb, mtmr4, cdh5, ppp6r2b, ppp1r3da, ppp1r3cb, myo16, ppp1r3c2a, ppp1r3db, shoc2, mastl, phactr4b, ppp1r3b, ppp1r3g, ppp6r3, phactr4a, ctnnb1

Identifier: GO:0019902
Parent terms: is a enzyme binding
Child terms with annotated genes: protein phosphatase binding (23)
